microRNA set: CORO2B
Species: Homo sapiens
Database: miEAA, miRTarBase mature

microRNAs (4):
hsa-miR-215-5p, hsa-miR-192-5p, hsa-miR-185-5p, hsa-miR-335-5p
